Disease: Fungal Eye Infections
Species: Homo sapiens
Database: Rat Genome Database disease ontology annotations
Description: Infection by a variety of fungi, usually through four possible mechanisms: superficial infection producing conjunctivitis, keratitis, or lacrimal obstruction; extension of infection from neighboring structures - skin, paranasal sinuses, nasopharynx; direct introduction during surgery or accidental penetrating trauma; or via the blood or lymphatic routes in patients with underlying mycoses.
Identifier: DOID:9001949
Synonyms: fungal eye infection; Fungal Ocular Infection; Fungal Ocular Infections; Ocular Mycoses; Ocular Mycosis; Ocular Mycotic Infection
Parent terms: is a fungal infectious disease; is a Eye Infections
Child terms with annotated genes: Fungal Keratitis (5)
Evidence codes: ISO sequence orthology

Genes annotated directly (2):
- TLR2 (toll like receptor 2): ISO PMID:19474209
- TLR4 (toll like receptor 4): ISO PMID:19474209

Further genes annotated to more specific terms (4):
TSLP, CRLF2, CLEC7A, TREM1
